# globoside biosynthetic process

Organism: Homo sapiens
Source: Gene Ontology annotations
Aspect: biological process
Evidence codes: IDA direct assay

The chemical reactions and pathways resulting in the formation of gobliosides that begins with the synthesis of a tetrasaccharide core GalNAc-beta-1,3-Gal-alpha-1,4-Gal-beta-1,4-Glc-ceramide. This core can be further elongated with the sequential addition of various carbohydrate units.

Genes annotated directly (2):
- ST3GAL2 (ST3 beta-galactoside alpha-2,3-sialyltransferase 2): involved in, IDA PMID:12716912
- PLEKHA8 (pleckstrin homology domain containing A8): involved in, IDA PMID:23913272

Identifier: GO:0001576
Synonyms: globo-series glycosphingolipid biosynthesis; globoside anabolism; globoside biosynthesis; globoside formation; globoside synthesis
Parent terms: is a globoside metabolic process; is a glycosphingolipid biosynthetic process
